Organism: Homo sapiens
Source: DrugCentral

Targets (11):
- ADRA1A (adrenoceptor alpha 1A): antagonist; pKi 6.1; gpcr
- ADRA1B (adrenoceptor alpha 1B): pKi 5.21; gpcr
- ADRA1D (adrenoceptor alpha 1D): pKi 6.66; gpcr
- ADRA2A (adrenoceptor alpha 2A): antagonist; pKi 7.1; gpcr
- ADRA2B (adrenoceptor alpha 2B): pKi 6.54; gpcr
- ADRA2C (adrenoceptor alpha 2C): antagonist; pKi 7.2; gpcr
- DRD2 (dopamine receptor D2): agonist; mechanism of action; pKi 6.9; gpcr
- DRD3 (dopamine receptor D3): agonist; pKi 6.6; gpcr
- DRD4 (dopamine receptor D4): antagonist; pKi 6.5; gpcr
- HTR1A (5-hydroxytryptamine receptor 1A): agonist; pKi 6.4; gpcr
- HTR2B (5-hydroxytryptamine receptor 2B): antagonist; pKi 5.9; gpcr

Compound: piribedil
